Organism: Schizosaccharomyces pombe
Source: PomBase single-locus phenotype annotations

Genes whose perturbation gives this phenotype (2):
- dbl2 (DNA recombination protein Dbl2): dbl2delta (deletion, Electrophoretic mobility shift assay data) PMID:40594858
- dcr1 (dicer): dcr1delta (deletion, quantitative PCR) PMID:25417108

Phenotype: progressively decreasing rDNA copy number during successive meiotic generations
A physical cellular phenotype in which the number of ribosomal DNA (rDNA) repeats present in the rDNA arrays on chromosome III is significantly lower than the range in wild type cells, and continues to decrease over successive meiotic generations (i.e. cycles of mating, meiosis, sporulation, spore germination and vegetative growth).
Identifier: FYPO:0004826
Synonyms: progressively decreasing rDNA copy number over successive meiotic generations; progressively decreasing ribosomal DNA copy number during successive meiotic generations
Parent terms: is a abnormal rDNA copy number
